Pathway: warfarin pharmacokinetics pathway
Species: Homo sapiens
Database: Rat Genome Database Pathway Ontology annotations
Description: The pathway of processing - absorption, distribution, metabolism or elimination - of warfarin. Warfarin is used as anticoagulant that antagonizes the vitamin K dependent clotting pathway. Genetic variations can result in changes in the availability of the drug.
Identifier: PW:0000730
Parent terms: is a warfarin drug pathway
Evidence codes: IDA direct assay; TAS traceable author statement

Genes annotated directly (11):
- UGT1A10 (UDP glucuronosyltransferase family 1 member A10): IDA PMID:17921187
- UGT1A8 (UDP glucuronosyltransferase family 1 member A8): IDA PMID:17921187
- CYP1A2 (cytochrome P450 family 1 subfamily A member 2): TAS PMID:26655108
- CYP2C18 (cytochrome P450 family 2 subfamily C member 18): TAS PMID:26655108
- CYP1A1 (cytochrome P450 family 1 subfamily A member 1): TAS PMID:26655108
- UGT1A1 (UDP glucuronosyltransferase family 1 member A1): IDA PMID:17921187
- CYP2C19 (cytochrome P450 family 2 subfamily C member 19): TAS PMID:26655108
- CYP3A4 (cytochrome P450 family 3 subfamily A member 4): TAS PMID:26655108
- CYP2C9 (cytochrome P450 family 2 subfamily C member 9): TAS PMID:26655108
- CYP2C8 (cytochrome P450 family 2 subfamily C member 8): TAS PMID:26655108
- UGT1A9 (UDP glucuronosyltransferase family 1 member A9): IDA PMID:17921187
